# GO0030214 hyaluronan catabolic process

Organism: Mus musculus
Source: miEAA, miRWalk GO mature

microRNAs (1):
- mmu-miR-324-3p
